Organism: Mus musculus
Source: Gene Ontology annotations
Aspect: molecular function
Evidence codes: IEA electronic annotation; ISO sequence orthology; ISS sequence or structural similarity

Genes annotated directly (1):
- Abcb7 (ATP-binding cassette, sub-family B member 7): enables, ISS; IEA; ISO

GO term: ABC-type iron-sulfur cluster transporter activity
Catalysis of the reaction: ATP + H2O + iron-sulfur cluster(in) = ADP + phosphate + iron-sulfur cluster(out).
Identifier: GO:0140481
Synonyms: ATPase-coupled Fe-S cluster transmembrane transporter activity
Parent terms: is a ABC-type transporter activity
